PD086126
Homo sapiens, Probes & Drugs

Targets (12):
- MMP7 (matrix metallopeptidase 7): biochemical pActivity 5.11
- MMP2 (matrix metallopeptidase 2): biochemical pActivity 7.18
- MMP13 (matrix metallopeptidase 13): biochemical pActivity 6.97
- MMP1 (matrix metallopeptidase 1): biochemical pActivity 5.26
- MMP14 (matrix metallopeptidase 14): biochemical pActivity 5.65
- MMP12 (matrix metallopeptidase 12): biochemical pActivity 8.77
- ADAM17 (ADAM metallopeptidase domain 17): biochemical pActivity 4.4
- MMP3 (matrix metallopeptidase 3): biochemical pActivity 6.52
- MMP9 (matrix metallopeptidase 9): biochemical pActivity 6.5
- ADAMTS4 (ADAM metallopeptidase with thrombospondin type 1 motif 4): biochemical pActivity 4.75
- MMP8 (matrix metallopeptidase 8): biochemical pActivity 7.43
- ADAMTS5 (ADAM metallopeptidase with thrombospondin type 1 motif 5): biochemical pActivity 4.65
